Organism: Homo sapiens
Source: Gene Ontology annotations
Aspect: biological process
Evidence codes: IEA electronic annotation; ISS sequence or structural similarity

Genes annotated directly (1):
- TRIM72 (tripartite motif containing 72): involved in, ISS; IEA

Further genes annotated to more specific terms (295):
INPP5F EDN1 ACTN3 HSP90AA1 SGCA KCNE5 NOS3 SLC8A1 RPL35A RGS2 MYBPC3 P2RX4 SNTA1 KCNJ8 KCNIP1 MIR153-1 MYOM2 MIR195 RPL13A MYH13 GJC1 CACNA2D1 MSTN PGAM2 HTR2B
ATP2A1 HRC CACNB2 RPLP0 SULF1 SNTB1 CLCN1 MYL6 CALD1 TNNC2 KCNIP2 TMOD2 STAC3 TNNT2 SCN2B PVALEF HTR2A PDGFRB RPL3L TPM2 MYOZ3 GJA1 RPL24 JSRP1 MIR15B
MEIS1 GAMT EDN2 IL1B RPL39 SCN4A MYL4 TNNC1 PDGFB CHUK IL1R1 CACNA1G SSPN RPL34 SMTN ATP1B1 RPL19 SLC6A8 SYNM TACR1 UTRN SCN11A CFLAR RPL30 DLG1
TNF MB MYL11 TTN ACTA1 RPL13 ADRA1A NPPA KCNQ1 RYR1 GLRA1 P2RY1 ANKRD2 ANK2 LMOD2 CAMK2D RPL6 CACNA1H STAC2 HMOX1 OXTR SMAD4 MYOF KLHL41 APBB1
MYOT TACR2 SCN8A CHRNA1 IGF1 GNAO1 TMOD1 MYOG FGF12 MYOZ2 CAMTA2 SCN7A TPCN2 KCNN2 KCNE2 TNNI2 HTR1D LMOD3 RYR3 LTB4R GDNF SCN1A MYL6B DMD KCNE4
NEUROG1 ALDOA EDNRB TRDN SCN4B RPL11 CACNA1S HDAC4 MYL1 MYLK LMOD1 PLN RPL32 MYL3 TIFAB ATP1A1 MYOZ1 CRYAB RPL36 SCN3B SCN9A MYH4 MYL9 ASB2 RPL9
PIK3CA INS TNNI1 PTGER3 PIK3C2A MYH11 CHRNB2 RPL18A ACTA2 PABPN1 KCNE1 PVALB TCAP PDLIM5 ROCK2 RPL37A TNNT3 CA3 GPD1L KCNE3 GSTM2 PKP2 RPL27 EEF2 MYH3
RPL41 KCNJ5 CHRND CASQ2 RPL36A RPL10 MIR199A1 KCNH2 RPL31 DCANP1 SULF2 HSBP1 P2RX6 CCDC78 TNNT1 RPL29 MYOC KCND3 RPL38 RPL18 CSRP3 RPLP1 ASPH TRPA1 ATP2B4
KCNMA1 STAC RPL37 CD38 RPL23 HTR7 SMPX MYH8 KCNJ2 VPS54 MIR23A SLMAP TMOD4 DES CACNA1C RYR2 EDN3 ROCK1 GAA RPL17 RPL35 ATP2A2 RPL28 SOD1 KCNA5
CKMT2 GATA4 SLC9A1 MYH6 TPM4 MIR24-1 RPL10A MYH2 RPL27A TNNI3 RPL21 TPM1 RPL5 CHRNE KBTBD13 UTS2 MYH1 RPL7 RPL14 DTNA GSN MYH14 GRK2 SORBS2 SCN10A
SCN2A MYL2 RPL4 RCSD1 KCNJ3 RPL12 CYBA PRKG1 CTF1 SCN1B KCNJ12 RPL8 RPL23A SCN3A RPL7A UBA52 MYH7 DRD2 NOS1 TPM3 GALR2 CACNA1D CHRNG TRIM63 RAP1GDS1
RPL15 NEDD4L RPLP2 ATP1A2 GATM MYLK2 CAV3 HCN4 EMD TMOD3 ARHGEF11 KLF15 LEP PAK2 KCND2 APBB2 EDNRA SCN5A CHRNB1 BDKRB2

GO term: muscle system process
An organ system process carried out at the level of a muscle. Muscle tissue is composed of contractile cells or fibers.
Identifier: GO:0003012
Parent terms: is a system process
Child terms with annotated genes: muscle contraction (245); muscle hypertrophy (26); muscle adaptation (25); relaxation of muscle (21)
